Relations of Homo sapiens PPHLN1 in MSigDB transcription factor motif sets, through Pathway Commons

PPHLN1 has its expression controlled by CREB1; ELK1; ETS1; SP1.